Gene set: GOBP_PHOSPHORYLATION
Species: Homo sapiens
Database: MSigDB 2026.2.Hs, GO biological process
Description: phosphorylation
Exact source: GO:0016310

Members (687):
AAK1, ABI1, ABI2, ABL2, ACP4, ACVR1B, ACVR1C, ACVR2A, ADARB1, ADCY8, ADCYAP1, ADIPOQ, ADM2, AGAP2, AGT, AIDA, AKT1, AKT1S1, AKTIP, ALK, ALS2, ANG, ANGPT1, ANGPT4, ANKLE2,
APC, ARAF, AREG, ARL2BP, ARRB1, ATF2, ATG14, ATM, AURKA, AURKC, BANK1, BARD1, BCCIP, BCR, BIRC6, BLK, BLM, BMP2, BMP4, BMX, BRAF, BRAT1, BRSK1, BRSK2, BTK,
C3, C9orf72, CACTIN, CACUL1, CADM4, CALCA, CAMK2B, CAMK2D, CAMK4, CAMKK2, CARD10, CARD14, CASS4, CCDC88A, CCL11, CCL2, CCNE1, CCNE2, CCNG1, CCNK, CCNT1, CCNT2, CCNY, CD300A, CD80,
CDC25A, CDC25B, CDC25C, CDC37, CDC42BPA, CDC42BPB, CDC42BPG, CDC6, CDK1, CDK10, CDK11A, CDK11B, CDK12, CDK16, CDK17, CDK2, CDK5R1, CDK5R2, CDK5RAP1, CDK5RAP3, CDK9, CDKL1, CDKN1A, CDKN1B, CDKN2A,
CDKN3, CEACAM1, CEP43, CEP85, CHEK2, CHMP6, CHP1, CHRNA7, CIB1, CILK1, CIMAP3, CLIP3, CLK2, CLK3, CNKSR3, CNOT7, CNOT9, CNTF, COPS2, COPS8, COQ8A, CORO1C, CREB1, CREBL2, CRIPTO,
CSF1R, CSK, CSNK1A1, CSNK1D, CSNK1E, CSNK1G2, CSNK2A1, CSNK2A3, CSPG4, CTF1, DAPK1, DAPK2, DAPK3, DBNDD2, DCLK1, DDR1, DDR2, DDRGK1, DEFB114, DEPTOR, DGKA, DGKB, DGKD, DGKE, DGKG,
DGKH, DGKI, DGKQ, DGKZ, DHX34, DIPK2A, DIRAS3, DMPK, DMTN, DNAJA1, DNAJC3, DOK7, DSCAM, DSTYK, DUSP7, DYNAP, DYNLL1, DYRK1A, DYRK1B, DYRK2, DYRK3, ECT2, EEF1A2, EEF2K, EFEMP1,
EGF, EGFR, EIF2AK1, EIF2AK4, ELANE, EMP2, EPHA3, EPHA7, EPHB1, EPHB2, EPM2A, ERBB2, ERBB4, ERCC6, EREG, ERG, ERN1, ERN2, ERRFI1, ETAA1, EZH2, FAM20A, FAM20C, FASTK, FAXDC2,
FBH1, FBLN1, FCSK, FER, FES, FGF1, FGF10, FGF18, FGF19, FGF2, FGF7, FGFR1, FGFR2, FGFR3, FGFR4, FGGY, FGR, FIRRM, FKBP8, FLT1, FLT3, FLT4, FN1, FYN, FZD7,
GADD45A, GALK1, GALK2, GAS6, GCKR, GLMN, GLYCTK, GMFB, GMFG, GNPTAB, GNPTG, GPER1, GPRC5A, GRB10, GSK3B, GSKIP, GTF2H1, HASPIN, HCK, HCST, HDAC3, HERC5, HES1, HGS, HIPK1,
HIPK2, HIPK3, HK1, HMGA2, HNRNPU, HSPB1, HTATIP2, IBTK, IFNG, IFNL1, IFNL4, IFT54, IGF1, IGF1R, IGFBP3, IKBKB, IL10, IL10RA, IL10RB, IL11, IL12A, IL13, IL13RA1, IL15, IL18,
IL20, IL21, IL2RG, IL31RA, IL34, IL4, IL4R, IL6, IL7, IL7R, ILF3, INCA1, INHA, INHBA, INSM1, INSR, IP6K2, IP6K3, IRAK1, IRAK2, IRAK3, IRAK4, IRGM, ITGB1BP1, ITGB2,
ITLN1, JAK1, JAK2, JAK3, JTB, KALRN, KCTD20, KDM4D, KDR, KIF14, KIT, KLHL31, KSR1, LACRT, LAT, LATS1, LATS2, LCP2, LDB1, LDB2, LEP, LIF, LILRA5, LIMCH1, LIMD1,
LIMK1, LIMK2, LIPE, LMO4, LMTK2, LRRK2, LTA, LTB, LTBR, LTK, LYN, MAD2L2, MAK, MAML1, MAP2K1, MAP2K2, MAP2K3, MAP3K1, MAP3K11, MAP3K12, MAP3K20, MAP3K21, MAP3K3, MAP3K4, MAP3K6,
MAP3K7, MAP3K8, MAP3K9, MAP4K1, MAP4K2, MAP4K3, MAP4K4, MAPK1, MAPK10, MAPK15, MAPK3, MAPK4, MAPK6, MAPK8, MAPK8IP1, MAPK9, MAPKAPK5, MARK1, MARK2, MARK3, MARK4, MAST1, MAST2, MAST3, MATK,
MCM7, MELK, MERTK, MEX3B, MIDN, MIF, MINK1, MKNK1, MKNK2, MMD, MMD2, MMP9, MOB1B, MORC3, MRNIP, MST1, MST1R, MT3, MTOR, MUSK, MYCNOS, MYD88, MYDGF, MYLK, MYLK2,
MYO3A, NADK, NDUFS4, NEDD9, NEK1, NEK10, NEK11, NEK3, NEK4, NEK6, NEK7, NHERF1, NIBAN1, NLK, NLRP2B, NOLC1, NOP53, NPPA, NPRL2, NPTN, NRG1, NRP1, NSD1, NTRK1, NTRK2,
NUAK1, NUAK2, ODAM, OSM, OXSR1, PAK2, PANK3, PAQR3, PARD3, PARP14, PARP9, PASK, PCK1, PDCD10, PDCD4, PDCL3, PDGFA, PDGFB, PDGFRA, PDGFRB, PDK3, PDPK1, PEAK1, PELI2, PGK2,
PGR, PHIP, PHKG2, PIBF1, PICK1, PIK3CA, PIK3CD, PIK3CG, PIK3R4, PIK3R5, PIK3R6, PIKFYVE, PILRB, PIM2, PIN1, PINK1, PKDCC, PKIA, PKMYT1, PKN1, PKN2, PKN3, PLAUR, PLK1, PLK2,
PLK3, PLXNB2, POMK, PPIA, PPM1E, PPP1R15B, PPP3CB, PPP4R1, PRDX3, PRDX4, PRKACA, PRKACB, PRKAG1, PRKAR1A, PRKAR1B, PRKAR2A, PRKAR2B, PRKCA, PRKCB, PRKCD, PRKCH, PRKCI, PRKCZ, PRKD1, PRKD2,
PRKD3, PRKDC, PRKN, PRKX, PRLR, PROM2, PRR5L, PRRT1, PSMD10, PTEN, PTK2B, PTK6, PTPN1, PTPN13, PTPN2, PTPN22, PTPN6, PTPRC, PTPRJ, PYCARD, RAC1, RACK1, RAD17, RAF1, RALBP1,
RAP1A, RAP2B, RAP2C, RAPGEF2, RARA, RARRES2, RASGRP1, RASSF2, RB1, RBKS, RBL1, RBL2, RGS14, RHOA, RIPK1, RIPK3, RNASEL, ROCK1, ROCK2, ROS1, RPS6KA1, RPS6KA4, RPS6KA5, RPS6KB1, RSPO1,
RTRAF, RUNX3, S100A12, SAMSN1, SASH1, SDCBP, SEMA4D, SERTAD1, SESN2, SFN, SFRP1, SFRP2, SGK2, SHPK, SIK1, SIK2, SIK3, SIRT1, SIRT2, SLIT2, SLK, SMG1, SMG8, SNRK, SNX6,
SNX9, SOCS4, SOCS5, SPRY2, SRC, SRCIN1, SRMS, SRPK1, SRPK2, STAT2, STK10, STK11, STK16, STK17A, STK17B, STK24, STK25, STK26, STK3, STK33, STK38, STK38L, STK39, STK4, STOX1,
STRADA, STRADB, SYAP1, SYK, TAB2, TAF1, TAF7, TAOK3, TARBP2, TARDBP, TBK1, TBX1, TEC, TENM1, TESK2, TFAP4, TGFBR1, THBS1, THPO, THY1, TIGAR, TKFC, TLR3, TLR6, TMIGD1,
TNFRSF10A, TNFRSF10B, TNFRSF18, TNFRSF1A, TNFRSF1B, TNFSF15, TNFSF18, TNIK, TNK1, TNK2, TNKS, TNNI3K, TOLLIP, TOM1L1, TP53RK, TPD52L1, TPX2, TRAF2, TRAF4, TRIB1, TRIB2, TRIB3, TRIM6, TSG101, TSPYL2,
TSSK2, TSSK6, TTBK2, TTC36, TXK, TYK2, UBE2K, UHMK1, ULK1, ULK2, ULK3, UNC119, UVRAG, VEGFA, VEGFB, VPS25, VRK1, VRK2, WDFY2, WEE2, WNK1, WNK2, WNK3, WNK4, WNT5A,
XBP1, YWHAG, YWHAZ, ZAP70, ZBED3, ZC3H12A, ZFP91, ZFYVE28, ZGPAT, ZNF16, ZNF268, ZNF622
